Organism: Homo sapiens
Source: miEAA, miRPathDB GO Cellular component mature

microRNAs (7):
hsa-miR-100-5p, hsa-miR-1296-5p, hsa-miR-193b-3p, hsa-miR-2909, hsa-miR-34a-5p, hsa-miR-6822-3p, hsa-miR-935

microRNA set: chromosome telomeric region
